Organism: Homo sapiens
Source: ChEA3 tissue library, retina
Content: genes co-expressed with the factor in samples of this tissue

Co-expressed genes (300):
YPEL1, OLIG2, CDK5R1, ARK2C, CHRNB4, PLP1, RND2, SHD, RBMX, NINL, TMEM121B, VXN, HIC2, PAXBP1, ZIC3, ROBO2, MBTD1, GRK3, DACH1, SYT4, WSB1, SMARCE1, DLG3, PRDM1, NUDT11,
CIB4, NREP, RBM8A, PHF21B, ZNF776, DCX, TCAF1, DNMT3B, ZCCHC18, MSL1, SVBP, H3-3A, RCOR2, ZNF532, TMEM132E, GOLGA6L9, GSE1, CBX1, PCDH19, VANGL2, MEX3A, NOVA2, DCTN4, CBFA2T3, ZNF627,
PHC1, PBX2, ZNF711, CPXM1, RNF38, H1-0, CACNG6, CDH20, CD24, HNRNPK, KIAA0408, ZNF154, HNRNPDL, ZNF781, PARP6, TCF12, KDM3A, ZIC2, STX16-NPEPL1, ZIK1, RPAIN, SRSF6, ZKSCAN2, MTMR4, SEZ6L,
DPY19L3, ZNF551, DLL3, NHLH1, NPR2, TCEAL7, DCAF7, PAFAH1B1, SRSF5, CHRNA5, EPHA7, GTF2IP4, CTPS2, GTF2IP1, CEP95, SIRT1, SS18L1, SLC7A3, SH2D7, GPR173, MKS1, LUC7L3, GDPD1, VEZF1, TRA2A,
ZNF738, FNBP1L, SKA2, ZNF550, ZSCAN9, RBM6, RTL5, RSRC2, EIF4G2, SETD5, DDX5, GABPB1, TTC3, ZNF134, TMEM169, CLK1, KLF13, WDR48, THOC1, RHBDL3, SUPT20H, ZNF146, DYNC1I2, DNAAF9, MYEF2,
RBM39, HNRNPA3, LUC7L, SPIN3, DDX17, CECR2, ZNF22, STRADB, SMIM17, ARGLU1, SESTD1, TMSB15A, CARD8, STMN1, MLLT11, TRAPPC13P1, TSTD2, POGZ, RBPJ, ADAMTS18, EPC1, UBXN7, ZNF397, LDLRAD3, ZNF251,
NALF2, TEX14BP, ZSCAN29, RAX, MMD, TRIM24, OFD1, ZNF286A, GABBR2, CASC3, CRACD, DMTF1, ARHGEF7, TMSB15B, CD200, MSANTD3-TMEFF1, NCAN, ZBTB18, SCML2, SRSF3, KIF5C, ANP32A, BCL7A, CBFA2T2, PLCG1,
WASF1, HRC, ZNF260, VASH2, NOL4, OLIG1, KMT5B, CTD-2224J9.8, HDAC2, ZNF606, USP43, DDX39B, TP53BP1, WDR19, SRRM4, ZMAT1, ZNF266, PCGF3, IGFBPL1, GALP, TMTC4, PRPF39, RP5-981L23.2, HNRNPA2B1, HNRNPH3,
RAB2B, HMGN2P15, GPM6A, HNRNPA1, ARMCX1, CCDC112, MUM1, PAK5, NFYA, ZSWIM5, SLC16A9, SYNGAP1, HNRNPA0, THRB, ATAT1, C21orf91, EIF4A2, DNALI1, ING3, LYSMD4, ZIC5, SEPTIN3, PCDHB15, PIAS1, ZNF512,
TARDBP, ZNF737, RP11-115N12.1, LRRC37B, TIA1, ZNF211, PTPRO, DACH2, AASDHPPT, ZNF83, CACNG4, CSRNP2, SLC4A8, PNISR, TRPC5, ZSCAN2, CCP110, PTMA, TRO, TFAMP1, ZCCHC12, CXXC4, CNOT6, GOLGA2P7, CPSF7,
REM2, SLC25A36, ZBTB26, ZNF610, ZNF117, NCBP3, IREB2, ZBTB39, FAM117B, TMEM35A, SEMA6D, NES, ZNF84, FBXO11, ZNF160, XKR7, MEAF6, RBM4B, RBM25, SCARB2, ZNF300, KHDRBS1, YTHDC1, CENPV, MIB1,
ADNP, SRSF11, MAPK8, PRRT2, CCNI, LGI4, COIL, KLHL7, ZNF708, ZNF664, SNAPC3, MTERF2, UBTD2, NSD3, RBM5, C2CD5, XPR1, GSTA4, ASXL3, RP4-669P10.19, TTC14, RP11-437B10.1, DLL4, ZNF491, HMGB3

Transcription factor: INSM1 (INSM transcriptional repressor 1)
